# ZNF583 (zinc finger protein 583)

Organism: Homo sapiens
Source: ChEA3 tissue library, lung
Content: genes co-expressed with the factor in samples of this tissue

Co-expressed genes (300):
USHBP1, GOLGA6L22, AC010886.2, CTB-1048E9.7, IL40, RPS3AP40, RP11-713H12.1, RP11-7G12.1, C8orf74, MAK, AC016691.2, AC009961.2, ATP1A2, SLC4A5, SHISAL2A, UPF3AP3, RP11-555K12.1, RP11-345K20.2, ANOS2P, ADGRG4, RTN3P1, WDR17, TEX13C, MED15P9, DRAXIN,
GYG2, ZBTB8A, CCDC158, GNPTG, PRR13P5, FTLP10, CEP250, DSTYK, PNPLA1, DIP2A, MISO1, VMAC, MRPS33, RP11-7D5.2, PXYLP1, RPL23AP21, ZNF717, AC007969.5, INSYN1, CA6, DNAJC7, AIM2, ZNF721, ZNF554, MTCO1P11,
SEPTIN12, B3GNT4, TINCR, PRDM5, SPESP1, AMD1P4, CHRNA7, WHAMM, TSPAN5, SLC25A4, GALR1, FCRL1, ARHGAP42P4, RPL7P41, LRRC57, NPIPA2, SMIM11B, RPS6KA3, CEP19, LRRC77P, CARF, IGHVII-20-3, TPT1P6, MTND1P23, ZNG1F,
FLCN, HMGB1P8, OR7E13P, MTCO1P22, RP11-548H18.2, MTATP6P27, GSDMA, ZNF492, UBE2Q2P2, DHODH, BLOC1S3, KIF6, LONP2, CEP89, C6orf163, DNAAF6, AL354828.1, ATP6V0A2, PTCHD4, RILPL2, TSGA13, MCCC2, RNASEK-C17orf49, SPATA21, RABL3,
SRGAP1, RPP30, GAP43, ZNF468, ZSWIM7, RP11-390M11.1, ZNF99, DDX50P1, MRPS17P1, GATB, TMEM134, ZNF813, FTLP3, EXOC5, RP11-401L13.4, ZNF844, ZKSCAN3, GTF2IP11, SANBR, TERB1, RP1-217P22.2, RPL37P6, RAB40B, RSU1P2, NPIPA3,
CHURC1-FNTB, SETD4, LYPD5, DNAJC5G, DPH1, GAPDHP66, MYL10, RTBDN, ZNF737, RP11-454F8.2, TMEM68, KCNK6, ZNF585B, MYH3, ITGAD, PNPT1, CRX, RP11-231P20.2, LTO1, TIAM2, ZNF506, PDE4C, RDH5, PAPOLG, PDHX,
DENND5B, CLCN2, ZNF273, ZNF610, AC136289.1, ZNF555, SERF1B, TMPRSS11BNL, XKR5, ZSCAN22, ZNHIT3, HVCN1, PRPF38A, GEMIN6, NKAP, TSPYL3, RPL12P38, UNC13C, P2RX6, PSMG4, AGBL4, CMB9-22P13.1, ZKSCAN7, KCNA7, RP11-111M22.2,
CCDC127, RP11-515E23.1, OGFOD3, MSRB2, SLC36A3, ZNF790, LUC7L, ZNF677, FAM186A, TANGO2, MYT1L, SLC51A, HUNK, TSSC2, ASPSCR1, PPP1R3G, ZNF556, PPP5D1P, TUBG2, GLI3, TRIT1, FSD1, KCNG4, RP11-331G2.6, SPACA9,
TLCD2, CA5A, TPM3P9, TSEN2, MOCS3, STRC, NANOG, RP11-266L9.1, LINC02210, TMEM210, HINFP, ZNF208, STOML1, GRIP2, CTC-451P13.1, STXBP5, NSUN6, A1BG, ATP1A4, ZNF383, MACROH2A1, SCAI, SAMD5, ZNF850, MED6,
DHRS1, ACACB, IGHVII-23-1, MMP23B, MRPL41, SLC44A3-AS1, CIMIP5, CCDC38, ZNF430, SLC27A5, EPC1, RP11-179A10.2, RP11-288H12.3, PAAF1, TM2D1, RP11-307A17.2, FOXL2NB, ABRAXAS1, SNX15, ZNF585A, ELP4, UNGP1, SLC2A8, LRRD1, AC013474.4,
GNAL, ZNF880, CMBL, TRIM61, LYRM4, SLC52A1, ZNF793, SNX29P2, CAMLG, MTPAP, SSTR2, GFRAL, ZNF169, CALN1, BSND, CYP4V2, ZNF716, TOMM7, SRSF12, RP11-381O7.3, PLEKHD1, RP11-820K3.3, NXNL2, ABHD1, SULT1C4,
VAMP4, ZNF891, NFATC2IP, PIPSL, ZNF630, CATSPERG, DCDC1, INAFM1, ACY1, GRIN2B, DGKH, RNFT2, CDH7, SLC26A8, GRK4, RINL, ZNF785, GPR37L1, CPT1C, C5AR2, CHST12, SLC25A34, ANKLE1, RPS2P55, ZBTB8B
